Organism: Homo sapiens
Source: DSigDB
Evidence: text mining of abstracts

Genes named with it (34):
- RHO (rhodopsin): PMID 22476098, 21461242, 20002522, 19799993, 24503482
- APRT (adenine phosphoribosyltransferase): PMID 21624374, 21739265, 22792117, 21810404, 21560043, 20007608
- ACKR5 (atypical chemokine receptor 5): PMID 22299633, 22524232, 20471392, 25020461, 23916475
- SLC25A1 (solute carrier family 25 member 1): PMID 20053747, 21301086, 22667327, 21166398, 20004571, 21903375
- CMPK1 (cytidine/uridine monophosphate kinase 1): PMID 24402823, 23903661, 21149268, 21539325, 23707255, 21828290
- OPTN (optineurin): PMID 23015550, 20022380, 22617023, 22524232, 22828512, 24978193
- EGFR (epidermal growth factor receptor): PMID 19996104, 22732145, 20064929, 20064929, 20387013, 24760984
- PRRT2 (proline rich transmembrane protein 2): PMID 20147562, 24316256, 20450878, 20398257, 20798496, 20630102
- ABCA1 (ATP binding cassette subfamily A member 1): PMID 19849792, 24316256, 21943104, 21652710, 21684138, 24760984
- IL6 (interleukin 6): PMID 24793913, 22513224, 22524232, 23185614, 20471392, 24978193
- REG3A (regenerating family member 3 alpha): PMID 20002522, 20002522, 22890994, 21560043, 22423104, 22423104
- TNF (tumor necrosis factor): PMID 24627147, 22299633, 24529602, 20796174, 24978193, 22949835
- POLD4 (DNA polymerase delta 4, accessory subunit): PMID 21652710, 22715356, 24905332, 23271561, 23916475
- HRH4 (histamine receptor H4): PMID 20446735, 21401495, 23828651, 24138077, 22825617, 19699703
- ROCK1 (Rho associated coiled-coil containing protein kinase 1): PMID 20022380, 22879066, 21652710, 20471392, 23271561, 24138077
- CASP3 (caspase 3): PMID 22665641, 21412169, 25070827, 21160482, 24269250, 22524232
- ABCC10 (ATP binding cassette subfamily C member 10): PMID 20564721, 22814399, 22814399, 20554763, 20827720, 20801871
- P2RY2 (purinergic receptor P2Y2): PMID 23307836, 22455658, 22982314, 21715561, 23954824, 20113349
- SLC25A20 (solute carrier family 25 member 20): PMID 20444326, 22431340, 21321307, 22513224, 21606112, 20122402
- POLD3 (DNA polymerase delta 3, accessory subunit): PMID 21655110, 21235805, 22204334, 24733478, 20060472, 20060472
- PRDX2 (peroxiredoxin 2): PMID 23630337, 24370494, 20705669, 20457838, 20220010, 21528910
- EGF (epidermal growth factor): PMID 20121711, 22732145, 20064929, 22718344, 21356361
- DNTT (DNA nucleotidylexotransferase): PMID 22665641, 24421173, 21104133, 22524232, 24004049, 20796174
- ADAMTS13 (ADAM metallopeptidase with thrombospondin type 1 motif 13): PMID 20482518, 21506284, 21500816, 22052071, 20520892, 23416111
- P2RY4 (pyrimidinergic receptor P2Y4): PMID 23567840, 19891733, 20007349, 22993317, 21401495, 21856926
- MTG1 (mitochondrial ribosome associated GTPase 1): PMID 23937046, 23032999, 21903375, 23803470, 20424846, 20210358
- MATN1 (matrilin 1): PMID 22065602, 21078673, 23307808, 22982230, 19766732, 23416111
- ATP8A2 (ATPase phospholipid transporting 8A2): PMID 22544361, 21622259, 21308481, 21624374, 21586361, 23307836
- P2RY6 (pyrimidinergic receptor P2Y6): PMID 19864642, 20007349, 20007349, 22993317, 20630102, 21401495
- ATP1B1 (ATPase Na+/K+ transporting subunit beta 1): PMID 21769865, 20584084, 22700553, 23676910, 23526990
- WDTC1 (WD and tetratricopeptide repeats 1): PMID 20113349, 21296070, 21586362, 20097874, 20529664, 19781676
- MAPK3 (mitogen-activated protein kinase 3): PMID 20064929, 21943104, 21652710, 22718344, 24760984, 24905332
- ADCY8 (adenylate cyclase 8): PMID 24370494, 20554763, 20421376, 22039237, 20521845, 22852066
- BCL2 (BCL2 apoptosis regulator): PMID 24941852, 19891733, 24269250, 21035441, 20655755, 24004049

Compound: uridine triphosphate
